Organism: Homo sapiens
Source: GenCC gene-disease validity submissions

Genes (13):
- WNT1 (Wnt family member 1): supportive (autosomal dominant, Orphanet) PMID:23499310 PMID:25046257
- CREB3L1 (cAMP responsive element binding protein 3 like 1): supportive (autosomal dominant, Orphanet) PMID:24079343
- SERPINH1 (serpin family H member 1): supportive (autosomal dominant, Orphanet) PMID:21438135
- MBTPS2 (membrane bound transcription factor peptidase, site 2): supportive (autosomal dominant, Orphanet) PMID:27380894
- P3H1 (prolyl 3-hydroxylase 1): supportive (autosomal dominant, Orphanet) PMID:21438135
- PPIB (peptidylprolyl isomerase B): supportive (autosomal dominant, Orphanet) PMID:21438135
- TENT5A (terminal nucleotidyltransferase 5A): supportive (autosomal dominant, Orphanet) PMID:29358272
- BMP1 (bone morphogenetic protein 1): supportive (autosomal dominant, Orphanet) PMID:22052668
- SERPINF1 (serpin family F member 1): supportive (autosomal dominant, Orphanet) PMID:21353196 PMID:25046257
- COL1A1 (collagen type I alpha 1 chain): strong (autosomal dominant, Labcorp Genetics (formerly Invitae)) PMID:1634225 PMID:1737847; supportive (autosomal dominant, Orphanet) PMID:20301472 PMID:21438135
- COL1A2 (collagen type I alpha 2 chain): strong (autosomal dominant, Labcorp Genetics (formerly Invitae)) PMID:1301191 PMID:1711048; supportive (autosomal dominant, Orphanet) PMID:20301472 PMID:21438135
- FKBP10 (FKBP prolyl isomerase 10): supportive (autosomal dominant, Orphanet) PMID:21438135 PMID:25046257
- CRTAP (cartilage associated protein): supportive (autosomal dominant, Orphanet) PMID:21438135

Disease: osteogenesis imperfecta type 3
Identifier: MONDO:0009804
